# thyroid hormone resistance syndrome

Organism: Xenopus laevis
Source: Alliance of Genome Resources disease annotations
Evidence codes: IEA electronic annotation

An inherited autosomal recessive trait, characterized by peripheral resistance to THYROID HORMONES and the resulting elevation in serum levels of THYROXINE and TRIIODOTHYRONINE. This syndrome is caused by mutations of gene THRB encoding the THYROID HORMONE RECEPTORS BETA in target cells. HYPOTHYROIDISM in these patients is partly overcome by the increased thyroid hormone levels.

Associated genes (2):
- thrb.S (thyroid hormone receptor, beta S homeolog): implicated via orthology, IEA based on THRB (Hsa)
- thrb.L (thyroid hormone receptor, beta L homeolog): implicated via orthology, IEA based on THRB (Hsa)

Identifier: DOID:11633
Synonyms: generalized resistance to thyroid hormone; generalized thyroid hormone resistance; GRTH; GTHR; Refetoff DeWind DeGroot syndrome; Refetoff syndrome
Parent terms: is a hypothyroidism; is a syndrome; is a hyperthyroxinemia
